Organism: Mus musculus
Source: Gene Ontology annotations
Aspect: molecular function
Evidence codes: IBA biological aspect of ancestor; IEA electronic annotation; ISO sequence orthology; TAS traceable author statement

Genes annotated directly (3):
- Drosha: enables, IEA; IBA; ISO
- Dicer1: enables, TAS; IEA; IBA; ISO
- Mrpl44 (mitochondrial ribosomal protein L44): enables, IEA

GO term: ribonuclease III activity
Catalysis of the endonucleolytic cleavage of RNA with 5'-phosphomonoesters and 3'-OH termini; makes two staggered cuts in both strands of dsRNA, leaving a 3' overhang of 2 nt.
Identifier: GO:0004525
Parent terms: is a RNA endonuclease activity producing 5'-phosphomonoesters, hydrolytic mechanism; is a double-stranded RNA-specific ribonuclease activity
